Organism: Homo sapiens
Source: TFLink, small- and large-scale evidence

Targets (11):
DBF4, AP3S2, MAP2, PTEN, E2F1, POU3F4, ASCL1, CD4, OR1L4, PTGDS, HTR1A

Transcription factor: GATD3B
